Organism: Mus musculus
Source: Gene Ontology annotations
Aspect: biological process
Evidence codes: IMP mutant phenotype

Genes annotated directly (1):
- Bap1 (Brca1 associated protein 1): acts upstream of or within, IMP PMID:26119930

GO term: macrophage homeostasis
The process of regulating the proliferation and elimination of macrophage cells such that the total number of myeloid cells within a whole or part of an organism is stable over time in the absence of an outside stimulus.
Identifier: GO:0061519
Parent terms: is a leukocyte homeostasis; is a myeloid cell homeostasis
